mRNA 3'-UTR binding (GO:0003730)
Danio rerio, FishEnrichr library GO Molecular Function 2018

Set type: genes annotated to a Gene Ontology molecular function

Genes (42):
- cryz (crystallin, zeta (quinone reductase))
- dazap1 (DAZ associated protein 1)
- sb:cb81 (sb:cb81)
- celf1 (cugbp, Elav-like family member 1)
- hnrnpd (heterogeneous nuclear ribonucleoprotein D)
- dazl (deleted in azoospermia like)
- zgc:162730 (zgc:162730)
- cpeb3 (cytoplasmic polyadenylation element binding protein 3)
- zfp36l1b (ZFP36 like 1 zinc finger CCCH-type b)
- cpeb1b (cytoplasmic polyadenylation element binding protein 1b)
- rbms2a (RNA binding motif, single stranded interacting protein 2a)
- pabpc4 (poly(A) binding protein, cytoplasmic 4 (inducible form))
- fmr1 (fragile X messenger ribonucleoprotein 1)
- cth1 (cysteine three histidine 1)
- igf2bp1 (insulin like growth factor 2 mRNA binding protein 1)
- elavl2 (ELAV like RNA binding protein 2)
- cpeb4a (cytoplasmic polyadenylation element binding protein 4a)
- tut1 (terminal uridylyl transferase 1, U6 snRNA-specific)
- fxr1 (FMR1 autosomal homolog 1)
- dnd1 (DND microRNA-mediated repression inhibitor 1)
- tardbp
- rbms2b (RNA binding motif, single stranded interacting protein 2b)
- fxr2 (FMR1 autosomal homolog 2)
- csdc2a (cold shock domain containing C2, RNA binding a)
- zfp36l2 (ZFP36 like 2 zinc finger CCCH-type)
- igf2bp3 (insulin like growth factor 2 mRNA binding protein 3)
- tardbpa (TAR DNA binding protein a)
- carhsp1 (calcium regulated heat stable protein 1)
- rbms1a (RNA binding motif, single stranded interacting protein 1a)
- zfp36l1a (ZFP36 like 1 zinc finger CCCH-type a)
- cirbpb (cold inducible RNA binding protein b)
- pabpc1l (poly(A) binding protein, cytoplasmic 1-like)
- cpeb2 (cytoplasmic polyadenylation element binding protein 2)
- rbms3 (RNA binding motif, single stranded interacting protein)
- rbm24a (RNA binding motif protein 24a)
- zgc:114130 (zgc:114130)
- znf385a (zinc finger protein 385A)
- cpeb1a (cytoplasmic polyadenylation element binding protein 1a)
- csdc2b (cold shock domain containing C2, RNA binding b)
- hnrnpa3 (heterogeneous nuclear ribonucleoprotein A3)
- pabpc1a (poly(A) binding protein, cytoplasmic 1a)
- cirbpa (cold inducible RNA binding protein a)
